microRNA set: Carcinoma thyroid medullary
Species: Homo sapiens
Database: miEAA, MNDR precursor

microRNAs (4):
hsa-mir-375, hsa-mir-9-1, hsa-mir-10a, hsa-mir-183
